GO term: response to ionizing radiation
Species: Escherichia coli K-12
Database: Gene Ontology annotations
Description: Any process that results in a change in state or activity of a cell or an organism (in terms of movement, secretion, enzyme production, gene expression, etc.) as a result of a ionizing radiation stimulus. Ionizing radiation is radiation with sufficient energy to remove electrons from atoms and may arise from spontaneous decay of unstable isotopes, resulting in alpha and beta particles and gamma rays. Ionizing radiation also includes X-rays.
Identifier: GO:0010212
Synonyms: response to ionising radiation; response to ionizing radiation stimulus
Parent terms: is a response to radiation
Child terms with annotated genes: response to X-ray (16); response to gamma radiation (1)
Aspect: biological process
Evidence codes: IMP mutant phenotype

Genes annotated directly (12):
- abpB (putative helicase YfjK): acts upstream of or within, IMP PMID:24596148
- dnaB (replicative DNA helicase): acts upstream of or within, IMP PMID:24596148
- ftsP (cell division protein FtsP): acts upstream of or within, IMP PMID:25049088
- radD (DNA repair helicase RadD): acts upstream of or within, IMP PMID:25049088
- recA (DNA recombination/repair protein RecA): involved in, IMP PMID:24596148
- recN (DNA repair protein RecN): acts upstream of or within, IMP PMID:6092851
- yabI (DedA family protein YabI): acts upstream of or within, IMP PMID:25049088
- yafC (DNA-binding transcriptional regulator YafC): acts upstream of or within, IMP PMID:25049088
- ybgI (radiation resistance protein YbgI): acts upstream of or within, IMP PMID:25049088
- ybjN (protein YbjN): acts upstream of or within, IMP PMID:25049088
- yebC (putative transcriptional regulator YebC): acts upstream of or within, IMP PMID:25049088
- yhgF (RNA-binding protein YhgF): acts upstream of or within, IMP PMID:25049088

Further genes annotated to more specific terms (16):
apaH, appY, betB, cmk, cysB, cysE, ddlA, eutK, intF, lon, priA, recJ, yadG, yagJ, ybaK, yebG
